microRNA: gga-miR-6629-5p
Species: Gallus gallus
Database: miRDB v6.0
Method: targets predicted by MirTarget, scored from 50 to 100; a score above 80 is most likely real

Predicted targets, score 80 to 90 (23):
CADM1 KRIT1 DIPK1C GJB3 NPY6R GJA5 SDR42E2B RNF219 HSD17B3 TNFRSF1B NUP58 ZMYND11 HIPK3 SIM1 PHF6 RECK RPS6KA1 MIXL1 AREL1 FGL1A PDGFD SIGMAR1 UBA6

Predicted targets, score 90 to 100 (8):
- JADE3 (jade family PHD finger 3)
- KIF6 (kinesin family member 6)
- GRID1 (glutamate ionotropic receptor delta type subunit 1)
- FGFR2 (fibroblast growth factor receptor 2)
- NWD2 (NACHT and WD repeat domain containing 2)
- TCERG1L (transcription elongation regulator 1 like)
- HSP90B1 (heat shock protein 90 beta family member 1)
- CLSTN1 (calsyntenin 1)

Transcript models since retired from RefSeq, score 80 or more (27):
XM_015282543, XM_417344, XM_015277891, XM_015277753, XM_015277749, XM_015283435, XM_015285679, XM_015278483, XM_015282141, XM_015285680, XM_015278481, XM_015277887, XM_015278480, XM_015274672, XM_015278482, XM_015278214, XM_015277751, XM_015275926, XM_015276643, XM_015277890, XM_015287683, XM_015278478, XM_420237, XM_015298224, XM_015285681,
XM_015278479, XM_416948
